Gene set: pseudocoelom morphology variant WBPhenotype:0000949
Species: Caenorhabditis elegans
Database: WormEnrichr library RNAi Phenotypes WormBase 2018
Set type: genes associated with a phenotype

Genes (9):
- cdr-1 (CaDmium Responsive)
- cdr-4 (CaDmium Responsive)
- cdr-6 (CaDmium Responsive)
- ima-3 (Importin subunit alpha-3)
- vha-1 (V-type proton ATPase 16 kDa proteolipid subunit c 1)
- vha-13 (V-type proton ATPase catalytic subunit A)
- vha-4 (V-type proton ATPase 21 kDa proteolipid subunit c'')
- vha-5 (V-type proton ATPase 116 kDa subunit a 2)
- vha-8 (V-type proton ATPase subunit E)
